# Nudix hydrolase family (NUDT)

Organism: Homo sapiens
Source: HGNC gene groups

The Nudix family is a protein family of phosphohydrolases. Using water-mediated catalysis they break a phosphate bond in their substrate to create two products. There are two components to the Nudix family: the so-called Nudix fold of a beta sheet with alpha helices on each side and the Nudix motif which contains catalytic and metal-binding amino acids. The Nudix motif is GXXXXXEXXXXXXXREUXEEXGU where U is Isoleucine, Leucine, or Valine and X is any amino acid. This forms a short helix which (usually) contains the catalytic amino acids. References: PMID:16378245.

Members (24):
- DCP2 (decapping mRNA 2)
- NUDT1 (nudix hydrolase 1)
- NUDT10 (nudix hydrolase 10)
- NUDT11 (nudix hydrolase 11)
- NUDT12 (nudix hydrolase 12)
- NUDT13 (nudix hydrolase 13)
- NUDT14 (nudix hydrolase 14)
- NUDT15 (nudix hydrolase 15)
- NUDT16 (nudix hydrolase 16)
- NUDT16L1 (nudix hydrolase 16 like 1)
- NUDT17 (nudix hydrolase 17)
- NUDT18 (nudix hydrolase 18)
- NUDT19 (nudix hydrolase 19)
- NUDT2 (nudix hydrolase 2)
- NUDT21 (nudix hydrolase 21)
- NUDT22 (nudix hydrolase 22)
- NUDT3 (nudix hydrolase 3)
- NUDT4 (nudix hydrolase 4)
- NUDT5 (nudix hydrolase 5)
- NUDT6 (nudix hydrolase 6)
- NUDT7 (nudix hydrolase 7)
- NUDT8 (nudix hydrolase 8)
- NUDT9 (nudix hydrolase 9)
- TRPM2 (transient receptor potential cation channel subfamily M member 2)

Identifier: HGNC group 667
